Organism: Homo sapiens
Source: Harmonizome dataset DISEASES Text-mining Gene-Disease Association Evidence Scores
Set type: disease
Association: gene-disease associations from automated text-mining of biomedical literature
Measurement: association by text-mining

Genes (16):
- GFAP (glial fibrillary acidic protein)
- OLIG2 (oligodendrocyte transcription factor 2)
- DSC1 (desmocollin 1)
- ENO2 (enolase 2)
- NES (nestin)
- PROM1 (prominin 1)
- SYP (synaptophysin)
- TAT (tyrosine aminotransferase)
- GJB2 (gap junction protein beta 2)
- CD24 (CD24 molecule)
- IDH1 (isocitrate dehydrogenase (NADP(+)) 1)
- CFH (complement factor H)
- FUT4 (fucosyltransferase 4)
- MDM2 (MDM2 proto-oncogene)
- NF1 (neurofibromin 1)
- BCHE (butyrylcholinesterase)

Gene set: astroblastoma
